# acute retinal necrosis syndrome

Organism: Danio rerio
Source: Alliance of Genome Resources disease annotations
Evidence codes: IEA electronic annotation

Mild to fulminant necrotizing vaso-occlusive retinitis associated with a high incidence of retinal detachment and poor vision outcome.

Associated genes (10):
- ifng1 (interferon gamma 1): marker via orthology, IEA based on IFNG (Hsa)
- ifng1r (interferon gamma related): marker via orthology, IEA based on IFNG (Hsa)
- mhc1uba (major histocompatibility complex class I UBA): implicated via orthology, IEA based on HLA-B (Hsa)
- mhc1uma (major histocompatibility complex class I UMA): implicated via orthology, IEA based on HLA-B (Hsa)
- mhc1zba (major histocompatibility complex class I ZBA): implicated via orthology, IEA based on HLA-B (Hsa)
- mhc1zca (major histocompatibility complex class I ZCA): implicated via orthology, IEA based on HLA-B (Hsa)
- mhc1zda (major histocompatibility complex class I ZDA): implicated via orthology, IEA based on HLA-B (Hsa)
- mhc1zea (major histocompatibility complex class I ZEA): implicated via orthology, IEA based on HLA-B (Hsa)
- mhc1zfa (major histocompatibility complex class I ZFA): implicated via orthology, IEA based on HLA-B (Hsa)
- mhc1zja (major histocompatibility complex class I ZJA): implicated via orthology, IEA based on HLA-B (Hsa)

Identifier: DOID:3611
Synonyms: acute retinal necroses; acute retinal necrosis
Parent terms: is a retinitis
